Organism: Homo sapiens
Source: Human Protein Atlas

Genes (329):
- ABHD2: (cell type enhanced, 620.8 nCPM)
- AC011043.1: (cell type enhanced, 52.4 nCPM)
- ADAMTS17: (cell type enhanced, 708.2 nCPM)
- ADAMTS6: (cell type enhanced, 235.6 nCPM)
- ADAMTS7: (group enriched, 9.9 nCPM)
- ADGRG1: (cell type enhanced, 144.9 nCPM)
- AFAP1L2: (group enriched, 253.0 nCPM)
- ALDH1A3: (cell type enhanced, 37.8 nCPM)
- AMZ1 (archaelysin family metallopeptidase 1): (group enriched, 300.8 nCPM)
- ANGPTL2: (cell type enhanced, 69.6 nCPM)
- ANKRD55: (group enriched, 89.6 nCPM)
- APCDD1: (cell type enhanced, 217.1 nCPM)
- AQP5: (cell type enhanced, 4.7 nCPM)
- ASB5 (ankyrin repeat and SOCS box containing 5): (cell type enriched, 17.4 nCPM)
- ASCL1 (achaete-scute family bHLH transcription factor 1): (cell type enhanced, 113.2 nCPM)
- ASIC1 (acid sensing ion channel subunit 1): (cell type enhanced, 114.0 nCPM)
- ASIC4 (acid sensing ion channel subunit family member 4): (group enriched, 72.7 nCPM)
- ATOH8: (group enriched, 34.0 nCPM)
- ATP10B: (cell type enhanced, 307.7 nCPM)
- ATP13A4: (group enriched, 341.7 nCPM)
- ATP2C2: (cell type enhanced, 224.5 nCPM)
- ATP6V0A4: (cell type enhanced, 13.2 nCPM)
- AZGP1: (group enriched, 3.9 nCPM)
- B3GNT7: (group enriched, 84.4 nCPM)
- BAMBI: (group enriched, 75.7 nCPM)
- BCAN: (cell type enhanced, 517.8 nCPM)
- BCHE: (cell type enhanced, 269.3 nCPM)
- BEST3: (cell type enriched, 109.9 nCPM)
- BLM: (group enriched, 138.1 nCPM)
- BMP2: (cell type enhanced, 19.2 nCPM)
- BMP7: (cell type enhanced, 166.6 nCPM)
- BMP8B: (group enriched, 14.7 nCPM)
- BRINP3: (cell type enhanced, 1923.9 nCPM)
- BTBD17: (cell type enhanced, 11.7 nCPM)
- C10orf90: (group enriched, 364.8 nCPM)
- C1orf105: (cell type enhanced, 6.8 nCPM)
- C1orf185: (cell type enhanced, 8.6 nCPM)
- C1QL1: (group enriched, 199.8 nCPM)
- C1QL2: (cell type enhanced, 49.9 nCPM)
- C3orf70: (cell type enhanced, 245.7 nCPM)
- C9orf50: (group enriched, 4.9 nCPM)
- CA10: (cell type enhanced, 2453.6 nCPM)
- CA8: (cell type enhanced, 227.0 nCPM)
- CACNG1: (cell type enhanced, 1.9 nCPM)
- CACNG4: (cell type enhanced, 321.2 nCPM)
- CACNG5: (cell type enhanced, 52.4 nCPM)
- CALCRL: (cell type enhanced, 468.1 nCPM)
- CASKIN2: (cell type enhanced, 28.1 nCPM)
- CCDC50 (coiled-coil domain containing 50): (cell type enhanced, 498.5 nCPM)
- CCKAR: (cell type enhanced, 2.2 nCPM)
- CCND1: (group enriched, 91.2 nCPM)
- CCNP: (cell type enhanced, 8.0 nCPM)
- CD82: (cell type enhanced, 171.7 nCPM)
- CDKN2C: (cell type enhanced, 7.7 nCPM)
- CHAD: (cell type enhanced, 16.5 nCPM)
- CHD7: (cell type enhanced, 573.4 nCPM)
- CHST11: (cell type enhanced, 1638.3 nCPM)
- CHST14 (carbohydrate sulfotransferase 14): (group enriched, 4.7 nCPM)
- CHST3: (cell type enhanced, 54.5 nCPM)
- CHST9: (cell type enhanced, 425.9 nCPM)
- CLDN1: (cell type enhanced, 31.3 nCPM)
- CLDN10: (group enriched, 43.3 nCPM)
- CMYA5: (cell type enhanced, 277.7 nCPM)
- CNMD: (cell type enhanced, 22.4 nCPM)
- COBL: (cell type enhanced, 732.7 nCPM)
- COL11A1: (cell type enhanced, 815.0 nCPM)
- COL20A1 (collagen type XX alpha 1 chain): (group enriched, 113.8 nCPM)
- COL27A1: (group enriched, 78.0 nCPM)
- COL9A1: (group enriched, 406.9 nCPM)
- COL9A2: (cell type enhanced, 140.2 nCPM)
- COL9A3: (group enriched, 113.2 nCPM)
- CREB3L1: (cell type enhanced, 51.2 nCPM)
- CRISPLD1: (cell type enhanced, 103.9 nCPM)
- CRISPLD2: (group enriched, 145.9 nCPM)
- CSPG4: (group enriched, 111.5 nCPM)
- CSPG5: (cell type enriched, 315.1 nCPM)
- CTSO: (cell type enhanced, 60.2 nCPM)
- CYP2A7: (cell type enhanced, 1.1 nCPM)
- DBX2: (group enriched, 27.2 nCPM)
- DCAF4L2: (group enriched, 2.4 nCPM)
- DDAH2: (group enriched, 15.8 nCPM)
- DDR1: (cell type enhanced, 99.8 nCPM)
- DIPK1C: (group enriched, 29.0 nCPM)
- DISC1: (cell type enhanced, 865.1 nCPM)
- DLL3: (cell type enhanced, 67.7 nCPM)
- DOCK1: (cell type enhanced, 652.3 nCPM)
- DSCAM: (cell type enhanced, 9545.4 nCPM)
- DSEL: (cell type enhanced, 195.6 nCPM)
- EBF4: (cell type enhanced, 106.4 nCPM)
- EFNA2: (cell type enhanced, 14.9 nCPM)
- EFS: (cell type enhanced, 50.9 nCPM)
- EHD4 (EH domain containing 4): (cell type enhanced, 59.3 nCPM)
- EMID1: (cell type enhanced, 100.5 nCPM)
- EMILIN3: (group enriched, 28.4 nCPM)
- EN1: (cell type enhanced, 3.5 nCPM)
- ENSG00000272297: (cell type enhanced, 4.9 nCPM)
- ENSG00000285837: (cell type enhanced, 185.5 nCPM)
- EPN2: (cell type enhanced, 1848.7 nCPM)
- ERBB3: (group enriched, 87.7 nCPM)
- FAM111B: (cell type enhanced, 1.1 nCPM)
- FBN3: (group enriched, 38.4 nCPM)
- FERMT1 (FERM domain containing kindlin 1): (cell type enhanced, 456.5 nCPM)
- FGFBP3: (cell type enhanced, 14.7 nCPM)
- FIBIN: (group enriched, 40.7 nCPM)
- FLRT1: (cell type enhanced, 36.5 nCPM)
- FMO3: (group enriched, 22.5 nCPM)
- FZD9 (frizzled class receptor 9): (group enriched, 19.5 nCPM)
- G0S2: (cell type enhanced, 15.0 nCPM)
- GAL3ST1: (group enriched, 48.6 nCPM)
- GALR1: (cell type enriched, 99.0 nCPM)
- GDF6: (group enriched, 11.5 nCPM)
- GFRA1: (cell type enhanced, 191.7 nCPM)
- GINS3: (cell type enhanced, 111.5 nCPM)
- GLDC (glycine decarboxylase): (cell type enhanced, 71.4 nCPM)
- GPC2: (cell type enhanced, 16.6 nCPM)
- GPNMB: (group enriched, 34.8 nCPM)
- GPR146 (G protein-coupled receptor 146): (cell type enhanced, 17.0 nCPM)
- GPR156: (cell type enhanced, 27.2 nCPM)
- GPR37L1 (G protein-coupled receptor 37 like 1): (cell type enhanced, 211.6 nCPM)
- GPSM2: (cell type enhanced, 294.1 nCPM)
- GSG1L: (cell type enhanced, 247.8 nCPM)
- HAP1: (cell type enhanced, 35.0 nCPM)
- HAS2: (group enriched, 47.9 nCPM)
- HEPACAM: (group enriched, 135.0 nCPM)
- HEPN1: (group enriched, 83.6 nCPM)
- HERC5: (cell type enhanced, 36.4 nCPM)
- HES5: (group enriched, 54.0 nCPM)
- HIF3A: (group enriched, 187.3 nCPM)
- HIP1: (cell type enhanced, 682.4 nCPM)
- HIP1R: (cell type enhanced, 303.5 nCPM)
- HMX1: (group enriched, 20.7 nCPM)
- HNF4G: (cell type enhanced, 42.8 nCPM)
- HORMAD2: (group enriched, 3.3 nCPM)
- HOXA7: (cell type enhanced, 1.7 nCPM)
- HTRA1: (cell type enhanced, 347.2 nCPM)
- IFITM10: (cell type enhanced, 40.6 nCPM)
- IGSF21 (immunoglobin superfamily member 21): (cell type enhanced, 313.8 nCPM)
- IL17RB: (group enriched, 68.3 nCPM)
- IL1RAP (interleukin 1 receptor accessory protein): (cell type enhanced, 318.6 nCPM)
- INAVA: (group enriched, 14.9 nCPM)
- INSC: (group enriched, 14.5 nCPM)
- IRX1: (group enriched, 11.6 nCPM)
- ITPRIPL1: (group enriched, 3.7 nCPM)
- KAT2B: (cell type enhanced, 887.0 nCPM)
- KCNG4: (cell type enriched, 14.6 nCPM)
- KCNH8: (group enriched, 520.2 nCPM)
- KCNIP3: (cell type enhanced, 122.5 nCPM)
- KCNJ10: (group enriched, 67.7 nCPM)
- KCNJ16: (group enriched, 101.0 nCPM)
- KCNMB2: (cell type enhanced, 3205.3 nCPM)
- KCTD14: (cell type enhanced, 1.9 nCPM)
- KIF13A: (cell type enhanced, 1362.4 nCPM)
- KIF18B: (cell type enriched, 19.3 nCPM)
- KIF19: (cell type enhanced, 23.9 nCPM)
- KIF26B: (cell type enhanced, 654.1 nCPM)
- KLF17: (cell type enriched, 1.3 nCPM)
- KLHL1: (cell type enhanced, 448.6 nCPM)
- KLRC2: (group enriched, 56.1 nCPM)
- KLRC3: (cell type enhanced, 76.4 nCPM)
- KNG1: (cell type enhanced, 1.2 nCPM)
- LGR5: (cell type enhanced, 85.7 nCPM)
- LHFPL3 (LHFPL tetraspan subfamily member 3): (cell type enhanced, 4970.5 nCPM)
- LIMD1: (cell type enhanced, 172.4 nCPM)
- LINC02203: (cell type enhanced, 1.8 nCPM)
- LINGO3: (cell type enhanced, 17.3 nCPM)
- LRP4: (cell type enhanced, 251.1 nCPM)
- LRRC4C: (cell type enhanced, 8620.3 nCPM)
- LRRK2: (cell type enhanced, 470.3 nCPM)
- LRRN1: (cell type enhanced, 626.8 nCPM)
- LUZP2: (cell type enhanced, 3348.4 nCPM)
- MAGED4B: (cell type enhanced, 1.4 nCPM)
- MAP3K1: (cell type enhanced, 299.8 nCPM)
- MARCKS: (cell type enhanced, 489.9 nCPM)
- MASP1: (cell type enhanced, 42.0 nCPM)
- MATN2: (cell type enhanced, 175.8 nCPM)
- MATN4: (cell type enhanced, 5.3 nCPM)
- MEGF11: (group enriched, 1273.9 nCPM)
- MEX3A: (cell type enhanced, 6.8 nCPM)
- MKRN3: (cell type enhanced, 164.3 nCPM)
- MMP12: (cell type enhanced, 1.1 nCPM)
- MMP16: (cell type enhanced, 2825.3 nCPM)
- MMP3: (cell type enhanced, 6.9 nCPM)
- MROH9 (maestro heat like repeat family member 9): (cell type enriched, 179.4 nCPM)
- MTSS2: (cell type enhanced, 310.6 nCPM)
- MYCN: (cell type enhanced, 14.0 nCPM)
- MYEOV: (cell type enhanced, 1.4 nCPM)
- MYO7B: (cell type enhanced, 8.1 nCPM)
- MYT1: (cell type enriched, 284.5 nCPM)
- NAV1: (cell type enhanced, 1015.4 nCPM)
- NEDD4: (cell type enhanced, 138.1 nCPM)
- NEU4: (group enriched, 112.8 nCPM)
- NKAIN4: (group enriched, 117.7 nCPM)
- NKX2-2 (NK2 homeobox 2): (group enriched, 58.9 nCPM)
- NLGN3: (cell type enhanced, 148.7 nCPM)
- NLGN4X: (cell type enhanced, 1009.9 nCPM)
- NOVA1: (cell type enhanced, 3101.9 nCPM)
- NR0B1: (group enriched, 21.5 nCPM)
- NT5E: (group enriched, 93.7 nCPM)
- NTN1: (cell type enhanced, 308.7 nCPM)
- NXPH1: (cell type enhanced, 2114.0 nCPM)
- OLFM2: (cell type enhanced, 247.0 nCPM)
- OLIG1: (group enriched, 746.8 nCPM)
- OLIG2: (cell type enhanced, 276.8 nCPM)
- ONECUT1: (cell type enhanced, 34.7 nCPM)
- OPHN1: (cell type enhanced, 1506.9 nCPM)
- OPTC: (group enriched, 3.5 nCPM)
- PCDH15: (cell type enhanced, 4937.3 nCPM)
- PCDH20: (cell type enhanced, 47.4 nCPM)
- PCDHA1: (cell type enhanced, 2.5 nCPM)
- PCDHA3 (protocadherin alpha 3): (cell type enhanced, 3.7 nCPM)
- PCDHB1: (group enriched, 1.7 nCPM)
- PCDHGB2: (cell type enhanced, 2.1 nCPM)
- PCDHGC3: (cell type enhanced, 464.9 nCPM)
- PDGFRA: (group enriched, 320.9 nCPM)
- PDPN: (group enriched, 40.4 nCPM)
- PDZRN4: (cell type enhanced, 1133.5 nCPM)
- PHLDA1: (cell type enhanced, 235.5 nCPM)
- PLAAT1: (group enriched, 195.6 nCPM)
- PLAT: (group enriched, 69.7 nCPM)
- PLEKHH2: (cell type enhanced, 398.1 nCPM)
- PLLP: (group enriched, 256.0 nCPM)
- PLPP4: (cell type enhanced, 393.3 nCPM)
- PLPPR1: (cell type enhanced, 885.3 nCPM)
- PLSCR4 (phospholipid scramblase 4): (group enriched, 93.8 nCPM)
- PMP2: (group enriched, 117.0 nCPM)
- PON1: (group enriched, 7.5 nCPM)
- PON3: (group enriched, 33.1 nCPM)
- POU3F3: (cell type enhanced, 1.9 nCPM)
- POU6F2: (cell type enhanced, 382.4 nCPM)
- PRKG2: (cell type enhanced, 215.9 nCPM)
- PROM1: (group enriched, 58.5 nCPM)
- PRRX1 (paired related homeobox 1): (group enriched, 546.8 nCPM)
- PRRX2: (group enriched, 7.9 nCPM)
- PTGFRN: (cell type enhanced, 60.7 nCPM)
- PTPRZ1: (cell type enhanced, 4812.8 nCPM)
- PXDN: (cell type enhanced, 103.7 nCPM)
- PYGL: (cell type enhanced, 59.1 nCPM)
- PYGO1: (cell type enhanced, 116.4 nCPM)
- RAB31: (cell type enhanced, 458.0 nCPM)
- RAMP1: (cell type enhanced, 172.9 nCPM)
- RARRES2 (retinoic acid receptor responder 2): (group enriched, 68.5 nCPM)
- RASSF2: (group enriched, 73.6 nCPM)
- RFTN2: (cell type enhanced, 412.4 nCPM)
- RGR: (group enriched, 7.2 nCPM)
- RHBDF1: (group enriched, 23.4 nCPM)
- RHBDL3: (cell type enhanced, 182.2 nCPM)
- RLBP1: (group enriched, 6.9 nCPM)
- RTKN (rhotekin): (group enriched, 82.3 nCPM)
- RUFY4: (group enriched, 18.7 nCPM)
- S100A16: (cell type enhanced, 24.3 nCPM)
- SALL3: (cell type enhanced, 77.5 nCPM)
- SAPCD2: (group enriched, 47.7 nCPM)
- SCD5: (cell type enhanced, 1725.2 nCPM)
- SCN9A: (cell type enhanced, 408.5 nCPM)
- SCRG1: (cell type enhanced, 238.8 nCPM)
- SDC3: (cell type enhanced, 176.6 nCPM)
- SELENOV: (cell type enhanced, 4.6 nCPM)
- SEMA3E: (cell type enhanced, 469.9 nCPM)
- SEMA5A: (cell type enhanced, 1597.1 nCPM)
- SERPINE2 (serpin family E member 2): (cell type enhanced, 322.2 nCPM)
- SGO1: (cell type enhanced, 3.9 nCPM)
- SH2D4A: (cell type enhanced, 25.6 nCPM)
- SHC3: (cell type enhanced, 530.8 nCPM)
- SHC4: (cell type enhanced, 65.6 nCPM)
- SHD: (cell type enhanced, 19.3 nCPM)
- SLC22A3: (cell type enhanced, 196.0 nCPM)
- SLC35F1: (cell type enhanced, 2361.1 nCPM)
- SLC5A9: (cell type enhanced, 13.6 nCPM)
- SLC7A10: (group enriched, 24.0 nCPM)
- SLITRK2: (cell type enhanced, 151.4 nCPM)
- SMOC1: (group enriched, 842.9 nCPM)
- SNX22: (group enriched, 175.2 nCPM)
- SOX10: (group enriched, 143.8 nCPM)
- SOX13: (cell type enhanced, 116.6 nCPM)
- SOX21: (group enriched, 35.0 nCPM)
- SOX3: (cell type enriched, 10.5 nCPM)
- SOX4: (group enriched, 108.9 nCPM)
- SOX6: (cell type enhanced, 3252.1 nCPM)
- SOX8: (group enriched, 185.8 nCPM)
- SPATA6: (cell type enhanced, 817.9 nCPM)
- SPATA9: (cell type enhanced, 34.3 nCPM)
- SPC25: (cell type enhanced, 68.9 nCPM)
- SPRY4: (cell type enhanced, 97.1 nCPM)
- SPSB1: (cell type enhanced, 43.5 nCPM)
- SPSB4 (splA/ryanodine receptor domain and SOCS box containing 4): (cell type enhanced, 96.5 nCPM)
- SSTR1: (cell type enhanced, 21.5 nCPM)
- STK32A: (cell type enhanced, 533.6 nCPM)
- STK32B: (cell type enhanced, 421.9 nCPM)
- SULF2: (cell type enhanced, 399.3 nCPM)
- SUSD5: (cell type enhanced, 132.9 nCPM)
- TAL2: (cell type enhanced, 1.1 nCPM)
- TEK (TEK receptor tyrosine kinase): (group enriched, 143.8 nCPM)
- TGFA: (cell type enhanced, 137.0 nCPM)
- THBS2: (group enriched, 60.6 nCPM)
- THBS4: (cell type enhanced, 163.2 nCPM)
- TLCD1: (group enriched, 3.7 nCPM)
- TMC2: (cell type enhanced, 41.5 nCPM)
- TMEM100: (cell type enhanced, 35.4 nCPM)
- TMEM132C: (cell type enhanced, 992.9 nCPM)
- TMEM176A: (cell type enhanced, 10.8 nCPM)
- TMEM176B: (cell type enhanced, 35.9 nCPM)
- TMEM255A: (cell type enhanced, 55.1 nCPM)
- TMEM45A: (cell type enhanced, 35.3 nCPM)
- TNFAIP6: (group enriched, 12.4 nCPM)
- TNK2 (tyrosine kinase non receptor 2): (cell type enhanced, 409.0 nCPM)
- TNR: (cell type enhanced, 4920.8 nCPM)
- TRAF4: (cell type enhanced, 87.4 nCPM)
- TSPAN11: (group enriched, 53.2 nCPM)
- TTC16: (group enriched, 6.0 nCPM)
- TTLL2: (cell type enhanced, 2.2 nCPM)
- UGDH: (cell type enhanced, 96.9 nCPM)
- UHRF1: (cell type enhanced, 8.4 nCPM)
- USP43: (cell type enhanced, 111.5 nCPM)
- UST: (cell type enhanced, 785.5 nCPM)
- VAX2: (group enriched, 9.3 nCPM)
- VCAN: (cell type enhanced, 2704.7 nCPM)
- VEGFA (vascular endothelial growth factor A): (cell type enhanced, 116.3 nCPM)
- VIPR2: (cell type enhanced, 103.2 nCPM)
- VSX1: (group enriched, 35.4 nCPM)
- WFDC1 (WAP four-disulfide core domain 1): (cell type enhanced, 77.0 nCPM)
- WNT7B: (cell type enhanced, 24.8 nCPM)
- WSCD1: (cell type enhanced, 206.2 nCPM)
- XYLT1: (cell type enhanced, 1799.3 nCPM)
- ZCCHC24: (cell type enhanced, 361.8 nCPM)
- ZFP57 (ZFP57 zinc finger protein): (group enriched, 1.6 nCPM)
- ZNF114: (cell type enhanced, 7.7 nCPM)
- ZNF462: (cell type enhanced, 857.6 nCPM)
- ZNF469 (zinc finger protein 469): (group enriched, 31.3 nCPM)
- ZNF488: (group enriched, 18.0 nCPM)

Gene class: Elevated expression in oligodendrocyte precursor cell (brain cell type)
